GO0003854 3 beta hydroxy delta5 steroid dehydrogenase activity
Mus musculus, miEAA, miRWalk GO mature

microRNAs (1):
- mmu-miR-124-3p
